microRNA set: negative regulation of auxin metabolic process (GO:0090356)
Species: Arabidopsis thaliana
Database: miEAA, GO Annotations indirect mature

microRNAs (2):
ath-miR156d-5p ath-miR156f-5p
